Gene list: Laryngomalacia
Species: Homo sapiens
Database: Harmonizome dataset DISEASES Text-mining Gene-Disease Association Evidence Scores 2025
Description: Laryngomalacia is a congenital abnormality of the laryngeal cartilage in which the cartilage is floppy and prolapses over the larynx during inspiration. (Human Phenotype Ontology, HP_0001601)
Set type: disease
Association: gene-disease associations from automated text-mining of biomedical literature
Measurement: association by text-mining

Genes (108):
AHDC1 CHD7 PHOX2B ATP12A ARID1B ATP4A EEF1AKMT1 KAT6B CENPVL1 SHOC2 POLR1D UBE3B POLR3A COL2A1 KAT6A ORC4 SMARCE1 IQSEC2 ERAS ACTL6A TCOF1 TBX1 POLR1B SOS1 PGA4
GLI3 POLR3B RIMBP3B ORC6 TGDS YIPF7 PGA3 ZC4H2 HRAS NFIX KANSL1 POLR3K TAF2 SERAC1 OXLD1 NIPBL ZDHHC20 PKDCC NARS2 CSNK2B SZT2 DNAL1 POMGNT1 TBX4 BANF1
PIGV TMEM222 EPG5 PGA5 RARS2 SAP18 GALNS UBE2A ASXL2 SHROOM4 EVC2 XPO4 SOX9 ZBTB21 VPS13B NF1 SMARCA4 RTL1 DNAI1 SMARCB1 FARS2 IDS ARID1A SCN4A DYNC2H1
TNNT1 RIMBP3C ZNF699 MRPL57 MANEA TGIF1 HIRA SMARCA2 ACTA1 CDT1 FBN1 SOX11 RRAS2 STPG2 ZNF672 APCDD1 SMAD9 DNAH11 SNIP1 KIF7 PAX3 TEX28 OGFOD3 TOE1 MAP2K2
KBTBD13 ETV3L CENPC FKTN LCOR MAGEL2 KAT2A FIG4
